VPS16 (Saccharomyces cerevisiae): relations recorded in curated interaction databases

VPS16 interacts with CCR4 (BioGRID) [PMID 29158339]; SSA2 (IntAct) [PMID 16429126]; VPS41 (IntAct/BioGRID) [PMID 10944212, 11805826, 16429126, 17488625, 19193765, 20604902 and 4 more]; VPS8 (IntAct/BioGRID) [PMID 11805826, 15047864, 16429126, 20604902, 23417307, 23840658]; YKT6 (BioGRID) [PMID 21613544].
VPS16 is in a complex with VPS41 (IntAct) [PMID 14681455, 19272020, 20521906]; VPS8 (IntAct) [PMID 14681455, 19272020].